Gene list: BL2590 (KAT2B)
Species: Homo sapiens
Database: Harmonizome dataset NURSA Protein Complexes
Set type: protein complex
Association: protein-protein complex associations by identification of protein in complex recovered using IP-MS
Measurement: protein complex by immuno-precipitation followed by mass spectrometry

Genes (79):
- SF3B3 (splicing factor 3b subunit 3)
- KAT2B (lysine acetyltransferase 2B)
- TUBB4B (tubulin beta 4B class IVb)
- DCD (dermcidin)
- AKT1S1 (AKT1 substrate 1)
- UBC (ubiquitin C)
- RAD21 (RAD21 cohesin complex component)
- CIZ1 (CDKN1A interacting zinc finger protein 1)
- PRDX2 (peroxiredoxin 2)
- TCOF1 (treacle ribosome biogenesis factor 1)
- LMNA (lamin A/C)
- RUVBL1 (RuvB like AAA ATPase 1)
- KCTD15 (potassium channel tetramerization domain containing 15)
- RPL7 (ribosomal protein L7)
- TRIM33 (tripartite motif containing 33)
- HSPA8 (heat shock protein family A (Hsp70) member 8)
- POLR1G (RNA polymerase I subunit G)
- NUDT21 (nudix hydrolase 21)
- CLCF1 (cardiotrophin like cytokine factor 1)
- PRPF6 (pre-mRNA processing factor 6)
- HNRNPK (heterogeneous nuclear ribonucleoprotein K)
- SFPQ (splicing factor proline and glutamine rich)
- NUMA1 (nuclear mitotic apparatus protein 1)
- GEMIN4 (gem nuclear organelle associated protein 4)
- NOLC1 (nucleolar and coiled-body phosphoprotein 1)
- NUCLEOLIN (nucleolin multifunctional protein)
- BARD1 (BRCA1 associated RING domain 1)
- FHL3 (four and a half LIM domains 3)
- TERF2IP (TERF2 interacting protein)
- JMY (junction mediating and regulatory protein, p53 cofactor)
- POLR1E (RNA polymerase I subunit E)
- HSPA5 (heat shock protein family A (Hsp70) member 5)
- HSPA6 (heat shock protein family A (Hsp70) member 6)
- TUBA1C (tubulin alpha 1c)
- RPL8 (ribosomal protein L8)
- SNRNP200 (small nuclear ribonucleoprotein U5 subunit 200)
- TERF2 (telomeric repeat binding factor 2)
- ATP5F1B (ATP synthase F1 subunit beta)
- RPS4X (ribosomal protein S4 X-linked)
- HSP90AB1 (heat shock protein 90 alpha family class B member 1)
- NPM1 (nucleophosmin 1)
- RPRD2 (regulation of nuclear pre-mRNA domain containing 2)
- SHMT1 (serine hydroxymethyltransferase 1)
- RAB37 (RAB37, member RAS oncogene family)
- APOE (apolipoprotein E)
- SNRPB (small nuclear ribonucleoprotein polypeptides B and B1)
- PCBP2 (poly(rC) binding protein 2)
- H2AZ2 (H2A.Z variant histone 2)
- GTF2I (general transcription factor IIi)
- SMC1A (structural maintenance of chromosomes 1A)
- CCAR2 (cell cycle and apoptosis regulator 2)
- CLIP1 (CAP-Gly domain containing linker protein 1)
- U2AF1 (U2 small nuclear RNA auxiliary factor 1)
- PCBP1 (poly(rC) binding protein 1)
- CSE1L (chromosome segregation 1 like)
- EFTUD2 (elongation factor Tu GTP binding domain containing 2)
- HSPB1 (heat shock protein family B (small) member 1)
- DSP (desmoplakin)
- TUBB (tubulin beta class I)
- TOP2A (DNA topoisomerase II alpha)
- RPLP2 (ribosomal protein lateral stalk subunit P2)
- LRRC63 (leucine rich repeat containing 63)
- RPS3A (ribosomal protein S3A)
- RUVBL2 (RuvB like AAA ATPase 2)
- AHNAK2 (AHNAK nucleoprotein 2)
- UBQLN1 (ubiquilin 1)
- ACTB (actin beta)
- RPS3 (ribosomal protein S3)
- BRCA1 (BRCA1 DNA repair associated)
- OBSCN (obscurin, cytoskeletal calmodulin and titin-interacting RhoGEF)
- EEF1A1 (eukaryotic translation elongation factor 1 alpha 1)
- ZBED3 (zinc finger BED-type containing 3)
- DDX5 (DEAD-box helicase 5)
- TJAP1 (tight junction associated protein 1)
- HNRNPH3 (heterogeneous nuclear ribonucleoprotein H3)
- HSPA1A (heat shock protein family A (Hsp70) member 1A)
- PIK3CA (phosphatidylinositol-4,5-bisphosphate 3-kinase catalytic subunit alpha)
- EXOSC4 (exosome component 4)
- SMC3 (structural maintenance of chromosomes 3)
